Transcription factor: nhr-177 (NR LBD domain-containing protein) (part 3 of 3)
Species: Caenorhabditis elegans
Database: TF2DNA, genes with a predicted binding site upstream

Predicted targets, continued:
smc-3, smc-6, smd-1, smex-1, smf-1, smf-2, smg-1, smg-2, smg-3, smg-6, smg-9, smim-14, smn-1, smp-2, smrc-1, smrd-1, smrn-1, smut-1, smz-1, smz-2, snb-1, snb-6, snet-1, snf-11, snf-12,
snf-5, snf-8, snf-9, snpc-1.3, snpc-1.4, snpc-3.3, snpc-3.4, snpn-1, snr-7, snrp-200, snrp-27, snrp-3, snt-6, snt-7, snu-13, snx-13, snx-17, snx-3, snx-6, soap-1, soc-2, sod-3, sodh-2, soem-1, sol-2,
sorb-1, sos-1, sox-3, spat-1, spch-1, spch-2, spcs-1, spd-1, spd-2, spd-5, spe-10, spe-11, spe-17, spe-18, spe-21, spe-29, spe-40, spe-41, spe-48, spe-49, spe-54, spe-58, spe-6, spe-9, spg-20,
spg-7, sph-1, spi-1, spia-1, spig-11, spig-12, spig-20, spig-3, spig-7, spig-9, spin-3, spk-1, spl-3, spot-1, spp-11, spp-13, spp-16, spp-17, spp-19, spp-23, spp-24, spp-29, spp-31, spp-7, spp-9,
spr-1, spsb-2, spsp-1, spt-16, spt-4, sptf-2, sqd-1, sqr-1, sqst-3, sqst-4, sqt-1, sqv-2, sqv-3, sra-12, sra-17, sra-18, sra-24, sra-25, sra-27, sra-3, sra-30, sra-31, sra-32, sra-36, sra-4,
sra-6, sra-7, srab-1, srab-12, srab-13, srab-16, srab-20, srab-23, srab-6, srap-1, srb-1, srb-12, srb-13, srb-15, srb-7, srbc-12, srbc-2, srbc-21, srbc-25, srbc-26, srbc-30, srbc-31, srbc-32, srbc-33, srbc-34,
srbc-38, srbc-40, srbc-41, srbc-45, srbc-48, srbc-50, srbc-55, srbc-56, srbc-57, srbc-58, srbc-6, srbc-77, src-1, srd-26, srd-35, srd-40, srd-42, srd-43, srd-47, srd-49, srd-53, srd-63, srd-66, srd-71, srd-72,
srdf-2.1, sre-1, sre-12, sre-14, sre-16, sre-20, sre-23, sre-27, sre-29, sre-36, sre-37, sre-42, sre-43, sre-46, sre-52, sre-53, sre-54, sre-6, srfb-1, srg-16, srg-2, srg-22, srg-25, srg-27, srg-28,
srg-38, srg-41, srg-44, srg-46, srg-54, srg-56, srg-58, srg-59, srg-60, srg-66, srg-67, srg-68, srg-69, srh-102, srh-109, srh-112, srh-115, srh-116, srh-118, srh-136, srh-145, srh-159, srh-169, srh-170, srh-173,
srh-18, srh-180, srh-181, srh-182, srh-183, srh-185, srh-193, srh-2, srh-203, srh-206, srh-207, srh-208, srh-21, srh-212, srh-213, srh-215, srh-222, srh-235, srh-236, srh-240, srh-247, srh-25, srh-251, srh-252, srh-261,
srh-269, srh-27, srh-270, srh-274, srh-276, srh-277, srh-28, srh-281, srh-282, srh-293, srh-295, srh-299, srh-30, srh-308, srh-33, srh-36, srh-42, srh-47, srh-48, srh-49, srh-5, srh-56, srh-60, srh-62, srh-75,
srh-77, srh-82, srh-83, srh-98, sri-12, sri-15, sri-17, sri-24, sri-25, sri-30, sri-4, sri-45, sri-46, sri-47, sri-53, sri-60, sri-66, sri-78, srj-19, srj-22, srj-26, srj-40, srj-45, srj-5, srj-50,
srj-54, srj-55, srj-57, srj-6, srj-7, srlf-11, srlf-32, srlf-33, srlf-35, srlf-36, srlf-37, srlf-9, srp-5, srpa-72, srr-5, srrt-1, srsx-1, srsx-11, srsx-14, srsx-16, srsx-2, srsx-5, srsy-2, srt-14, srt-15,
srt-20, srt-24, srt-28, srt-30, srt-34, srt-35, srt-36, srt-37, srt-38, srt-41, srt-42, srt-43, srt-47, srt-53, srt-68, srt-69, sru-1, sru-16, sru-17, sru-26, sru-29, sru-37, sru-38, sru-40, srv-11,
srv-3, srv-34, srv-4, srv-8, srw-1, srw-10, srw-101, srw-103, srw-107, srw-120, srw-122, srw-123, srw-136, srw-139, srw-16, srw-17, srw-20, srw-21, srw-24, srw-26, srw-33, srw-36, srw-4, srw-51, srw-59,
srw-66, srw-67, srw-68, srw-69, srw-71, srw-72, srw-75, srw-8, srw-88, srw-89, srw-90, srx-104, srx-108, srx-117, srx-121, srx-122, srx-125, srx-13, srx-134, srx-137, srx-18, srx-22, srx-24, srx-29, srx-31,
srx-32, srx-34, srx-35, srx-38, srx-42, srx-5, srx-55, srx-59, srx-60, srx-62, srx-65, srx-74, srx-76, srx-77, srx-8, srx-89, srx-90, srx-92, srxa-10, srxa-11, srxa-15, srxa-18, srz-100, srz-105, srz-12,
srz-19, srz-24, srz-3, srz-44, srz-5, srz-72, srz-74, srz-79, srz-82, srz-83, srz-94, srz-95, srz-97, ssb-1, sshk-1, ssp-28, ssp-31, ssp-34, ssp-35, ssp-36, ssq-1, ssq-3, sss-1, sss-2, ssu-2,
sta-2, stam-1, stdh-1, stdh-2, sti-1, stip-1, stn-1, sto-1, str-103, str-114, str-119, str-134, str-136, str-139, str-140, str-144, str-15, str-169, str-18, str-185, str-19, str-190, str-2, str-200, str-204,
str-206, str-211, str-220, str-228, str-231, str-232, str-236, str-238, str-244, str-248, str-25, str-252, str-254, str-260, str-264, str-265, str-27, str-3, str-30, str-32, str-39, str-5, str-56, str-6, str-61,
str-63, str-66, str-67, str-68, str-69, str-7, str-71, str-73, str-76, str-81, str-88, str-89, str-90, str-92, str-93, str-97, str-99, sucg-1, such-1, sucl-1, suco-1, suex-1, suf-1, sul-3, sulp-1,
sulp-6, sulp-7, sun-1, sup-17, sup-35, sup-36, sup-37, sups-1, sur-5, sut-6, svct-1, svh-1, swan-1, swan-2, swd-2.2, swip-10, swsn-1, swsn-7, swt-2, swt-5, swt-7, syd-2, syf-1, syg-1, sym-2,
symk-1, syp-4, syx-4, syx-5, szy-20, T01B10.5, T01B4.3, T01B7.13, T01C1.4, T01C3.11, T01G5.8, T01G6.1, T01G6.10, T01H3.5, T02B11.4, T02B11.8, T02E1.6, T02E1.7, T02G5.14, T02G5.3, T02G6.2, T02G6.3, T02G6.7, T02H6.10, T02H6.11,
T02H6.3, T02H6.4, T02H6.6, T02H6.9, T03F1.11, T03F1.12, T03F6.10, T03F7.6, T03G11.10, T04A6.1, T04A6.5, T04A8.7, T04B8.2, T04C10.3, T04C9.2, T04D3.8, T04G9.4, T04G9.7, T04H1.5, T05A12.3, T05A12.6, T05A7.11, T05A7.3, T05A7.7, T05A8.6,
T05B11.7, T05B4.8, T05B9.2, T05C1.2, T05C12.1, T05C12.15, T05C3.2, T05C3.6, T05E12.9, T05E7.1, T05F1.5, T05G5.5, T05H4.4, T06A10.106, T06A10.2, T06A4.1, T06C12.9, T06D4.1, T06D8.2, T06E4.5, T06E6.1, T06E8.2, T06F4.1, T06G6.5, T06H11.5,
T07A5.1, T07A9.12, T07A9.14, T07A9.15, T07C4.12, T07D1.5, T07D10.3, T07D3.3, T07D3.6, T07D3.9, T07F12.2, T07F12.4, T07F8.1, T07F8.4, T07H3.8, T07H6.4, T08B2.11, T08B2.3, T08B2.4, T08B6.1, T08B6.4, T08D2.4, T08D2.6, T08G11.3, T08G3.7,
T08G5.2, T08G5.3, T08G5.7, T08G5.9, T09A5.14, T09A5.5, T09B4.7, T09D3.9, T09E11.10, T09E11.6, T09F3.2, T09F3.5, T09F5.12, T10B10.8, T10B11.5, T10B11.6, T10B11.8, T10B5.2, T10B5.4, T10C6.2, T10C6.6, T10D4.14, T10D4.6, T10E9.1, T10E9.2,
T10F2.2, T10G3.2, T10G3.3, T10G3.8, T10H9.1, T11F9.1, T11F9.21, T11G6.3, T11G6.4, T11G6.7, T12A7.2, T12E12.6, T12F5.2, T13A10.2, T13C5.3, T13C5.7, T13F3.4, T13G4.4, T13G4.5, T13G4.7, T13H5.1, T14A8.2, T14B1.1, T14B4.1, T14B4.9,
T14E8.2, T14F9.2, T14G10.8, T14G12.11, T14G8.3, T15B7.10, T15B7.15, T15D6.1, T15D6.11, T15D6.8, T15D6.9, T16A9.5, T16D1.1, T16G1.6, T16G12.1, T16G12.4, T16G12.6, T16G12.8, T16H12.2, T16H12.9, T17H7.7, T18D3.6, T19A5.3, T19A6.1, T19C3.2,
T19C3.5, T19C4.5, T19C9.10, T19D12.9, T19D2.3, T19H12.2, T19H12.3, T19H12.6, T19H5.7, T20B12.7, T20D3.11, T20D3.6, T20D4.12, T20D4.17, T20D4.20, T20D4.7, T20F10.5, T20F5.7, T20F7.3, T21B10.3, T21B6.3, T21C12.8, T21C9.9, T21D12.12, T21E3.2,
T21E8.5, T21H3.1, T22A3.6, T22C1.11, T22C1.6, T22C1.8, T22C1.9, T22C8.3, T22C8.4, T22C8.6, T22D1.2, T22D1.6, T22E5.6, T22F3.11, T22F3.2, T22F3.7, T22G5.1, T22H2.4, T23B12.6, T23B3.2, T23B5.3, T23B7.2, T23C6.4, T23E1.3, T23E7.2,
T23F1.3, T23F2.2, T23F2.4, T23F6.2, T23F6.3, T23F6.5, T23G11.1, T23G11.11, T23G11.7, T23G5.2, T23G7.2, T23H2.3, T24A6.20, T24B8.4, T24C12.3, T24C2.3, T24C4.2, T24D1.2, T24D1.3, T24D3.2, T24D5.1, T24D5.2, T24D5.6, T24E12.10, T24E12.6,
T24F1.4, T24F1.7, T24G10.2, T24H10.4, T25B2.3, T25B2.4, T25B9.11, T25B9.3, T25D1.2, T25F10.1, T25F10.4, T25G12.3, T25G3.1, T26A5.6, T26C11.2, T26C12.2, T26C5.3, T26E3.10, T26E3.4, T26E3.5, T26E3.6, T26E4.18, T26E4.9, T26G10.1, T26G10.3,
T26H5.10, T26H5.11, T27A1.1, T27A10.5, T27A10.6, T27A8.7, T27C10.8, T27C5.12, T27E4.1, T27E7.1, T27E9.6, T27F6.1, T27F6.6, T27F6.8, T27F7.12, T28A11.13, T28A11.17, T28A11.22, T28A8.2, T28A8.4, T28B8.3, T28C12.2, T28C12.5, T28C6.10, T28C6.5,
T28D6.4, T28D6.5, T28D9.1, T28D9.11, T28D9.12, T28D9.4, T28F3.8, T28F3.9, T28F4.1, T28H10.2, T28H11.8, tab-1, taco-1, taf-10, taf-11.2, taf-5, taf-6.1, taf-7.2, taf-8, tag-10, tag-120, tag-138, tag-151, tag-18, tag-180,
tag-191, tag-209, tag-243, tag-244, tag-250, tag-272, tag-273, tag-276, tag-278, tag-281, tag-290, tag-294, tag-297, tag-307, tag-321, tag-322, tag-325, tag-343, tag-344, tag-353, tag-51, tag-52, tag-65, tag-68, tag-77,
tag-97, tank-1, tasp-1, tass-1, tat-2, tat-3, tat-4, tatn-1, tba-1, tba-2, tba-4, tba-9, tbb-1, tbc-1, tbc-10, tbc-2, tbca-1, tbg-1, tbx-2, tbx-34, tbx-7, tbx-8, tcc-1, tcl-2, tct-1,
tctn-1, tdo-2, teg-1, teg-4, tfbm-1, tgs-1, tgt-1, tgt-2, thn-2, thn-4, thn-5, thoc-1, thoc-2, thoc-3, thum-1, tiar-2, tig-2, tim-1, timm-17B.1, tipn-1, tir-1, tkr-3, tkt-1, tlf-1, tlk-1,
tln-1, tmed-10, tmem-132, tmem-145, tmem-17, tmem-189, tmem-208, tmem-231, tmem-24, tni-3, tni-4, tns-1, tnt-2, tnt-3, toc-1, toe-1, tofu-1, tofu-4, tofu-7, toh-1, tomm-40, top-1, tor-1, tos-1, tost-1,
tpan-1, tph-1, tpi-1, tps-2, tpst-2, tra-2, tra-3, tram-1, trap-1, trap-4, tre-3, tric-1B.1, tric-1B.2, trip-4, trm-1, trm-61A, trmt-10C.1, trmt-6, trp-1, trpl-3, trpl-4, trpp-10, trpp-11, trpp-12, trpp-3,
trpp-4, trpp-5, trpp-6, trr-1, try-11, try-12, try-5, try-7, try-8, try-9, tsct-2, tsen-2, tsen-54, tsg-101, tsp-1, tsp-10, tsp-15, tsp-18, tsp-4, tsp-5, tspo-1, tsr-1, ttbk-2.1, ttbk-2.2, ttbk-5,
ttbk-8.2, ttc-4, ttc-7, ttm-1, ttn-1, ttr-12, ttr-15, ttr-16, ttr-18, ttr-24, ttr-29, ttr-30, ttr-31, ttr-4, ttr-44, ttr-46, ttr-49, ttr-51, ttr-52, ttr-57, ttr-6, tufm-2, tut-2, twk-10, twk-21,
twk-28, twk-3, twk-32, twk-33, twk-35, twk-36, twk-37, twk-40, twk-43, twk-49, twk-5, twk-9, twnk-1, txdc-17, txl-1, txt-10, txt-14, txt-17, txt-2, txt-6, tyra-2, uaf-2, uba-1, uba-5, ubc-16,
ubc-17, ubc-20, ubc-26, ubc-6, ubc-9, ubh-1, ubl-5, ubq-2, ubql-1, ubr-1, ubxn-1, ubxn-3, ubxn-6, ucr-11, ucr-2.2, ufc-1, ufd-3, ufl-1, uggt-1, ugt-13, ugt-16, ugt-2, ugt-21, ugt-25, ugt-29,
ugt-3, ugt-32, ugt-39, ugt-40, ugt-41, ugt-45, ugt-46, ugt-47, ugt-48, ugt-53, ugt-55, ugt-6, ugt-9, ula-1, ule-1, ule-2, ule-4, ulp-2, umps-1, unc-101, unc-11, unc-112, unc-13, unc-14, unc-15,
unc-16, unc-17, unc-2, unc-22, unc-25, unc-27, unc-30, unc-31, unc-34, unc-36, unc-39, unc-44, unc-45, unc-47, unc-49, unc-5, unc-52, unc-53, unc-54, unc-55, unc-58, unc-62, unc-64, unc-68, unc-70,
unc-73, unc-78, unc-83, unc-85, unc-95, unc-96, unc-97, unk-1, upb-1, upp-1, uso-1, usp-14, usp-46, usp-48, utp-11, utp-14, utp-20, vab-10, vab-8, vab-9, valv-1, vamp-8, vap-2, vav-1, VB0393L.2,
VB0395L.1, vbh-1, vdac-1, vem-1, ven-1, vep-2, ver-2, vet-1, vet-2, vgln-1, vha-14, vha-16, vha-18, vha-20, vha-3, vha-4, vhl-1, vhp-1, viro-2, vit-4, vit-6, VM106R.1, vms-1, vps-16, vps-18,
vps-22, vps-24, vps-26, vps-32.1, vps-32.2, vps-34, vps-36, vps-45, vps-50, vps-51, vps-60, vps-72, vps-8, vsra-1, VY35H6BL.2, VZK822L.2, W01A8.8, W01B11.1, W01B6.5, W01D2.3, W02A2.9, W02B12.1, W02B12.12, W02B12.13, W02B12.16,
W02B3.4, W02B3.7, W02B8.1, W02C12.2, W02D3.12, W02D7.12, W02D7.6, W02D9.6, W02F12.2, W02G9.4, W02H3.1, W02H3.3, W02H5.16, W02H5.5, W02H5.9, W03A5.1, W03C9.1, W03C9.2, W03C9.5, W03C9.6, W03D8.11, W03D8.2, W03D8.7, W03F11.4, W03F11.5,
W03F8.4, W03F9.1, W03F9.11, W03F9.2, W03F9.3, W03F9.4, W03G1.2, W03G1.5, W03G11.3, W03G9.5, W03G9.9, W04A8.1, W04A8.4, W04A8.5, W04B5.3, W04B5.5, W04C9.4, W04E12.2, W04E12.3, W04E12.5, W04E12.9, W04G3.10, W04G3.7, W04G5.10, W04G5.3,
W04G5.4, W04G5.5, W04H10.1, W04H10.6, W05B10.4, W05B2.2, W05B2.7, W05F2.4, W05F2.7, W05F2.8, W05H12.2, W05H5.1, W05H5.2, W06A11.4, W06D11.1, W06D11.2, W06E11.1, W06G6.12, W06G6.17, W06G6.2, W06G6.20, W06G6.21, W06H8.4, W07A12.4, W07A12.8,
W07E11.1, W07E6.5, W07G1.7, W08A12.2, W08E12.4, W08E12.6, W08E12.7, W08E12.9, W08F4.10, W08F4.7, W08G11.3, W09B6.4, W09B7.2, W09C3.7, W09C5.12, W09D10.4, W09D10.5, W09D6.1, W09D6.4, W09D6.5, W09G12.8, W09G3.6, W09G3.7, W09G3.8, W09H1.1,
W09H1.3, W09H1.4, W10C4.1, W10C6.2, W10D9.1, W10G11.3, W10G6.1, W10G6.6, wac-1.1, wac-1.2, wago-10, wago-4, wapl-1, warf-1, wbp-11, wdfy-2, wdfy-3, wdr-20, wdr-37, wdr-4, wdr-5.1, wdr-60, wdr-83, wee-1.3, wht-1,
wht-3, wht-7, wip-1, wrk-1, wrn-1, wrt-10, wrt-2, wshc-2, wshc-4, wwp-1, xbx-5, xpa-1, xpc-1, xpf-1, xrep-4, xrn-1, xrn-2, xxxp-1, Y102A11A.5, Y102A11A.9, Y102A5C.36, Y102A5C.4, Y102A5C.40, Y102E9.6, Y102F5A.1,
Y105C5A.12, Y105C5A.1274, Y105C5A.1285, Y105C5B.1, Y105C5B.19, Y105C5B.23, Y105C5B.3, Y105E8A.11, Y105E8A.13, Y105E8A.2, Y105E8A.20, Y105E8A.21, Y105E8A.28, Y106G6A.4, Y106G6D.6, Y106G6D.8, Y106G6G.1, Y106G6G.2, Y106G6G.4, Y106G6H.13, Y106G6H.16, Y10G11A.1, Y10G11A.90, Y110A2AL.3, Y110A2AL.9,
Y110A2AM.1, Y110A2AR.1, Y110A7A.21, Y110A7A.7, Y110A7A.9, Y111B2A.21, Y111B2A.27, Y111B2A.9, Y113G7A.12, Y113G7C.1, Y116A8A.150, Y116A8A.4, Y116A8A.7, Y116A8C.10, Y116A8C.3, Y116A8C.44, Y116A8C.49, Y116F11A.1, Y116F11B.13, Y116F11B.14, Y116F11B.2, Y11D7A.3, Y11D7A.8, Y13C8A.2, Y13C8A.4,
Y14H12B.1, Y14H12B.2, Y17D7C.1, Y17G7B.12, Y17G7B.21, Y17G7B.8, Y17G9A.4, Y17G9B.2, Y17G9B.4, Y18D10A.11, Y18D10A.21, Y18D10A.22, Y18D10A.23, Y18D10A.3, Y18D10A.4, Y18H1A.15, Y18H1A.4, Y18H1A.8, Y18H1A.9, Y19D10A.11, Y19D10A.4, Y19D10A.5, Y19D10A.8, Y19D10B.4, Y22D7AL.10,
Y22D7AL.11, Y22D7AL.4, Y22D7AR.2, Y22D7AR.3, Y23B4A.1, Y23H5A.2, Y23H5B.2, Y23H5B.8, Y24D9A.6, Y24D9A.7, Y24F12A.1, Y25C1A.13, Y25C1A.2, Y25C1A.6, Y25C1A.7, Y25C1A.8, Y26G10.1, Y27F2A.10, Y27F2A.11, Y27F2A.6, Y27F2A.8, Y27F2A.9, Y32B12A.4, Y32G9A.11, Y32G9A.12,
Y32G9A.13, Y32G9A.2, Y32G9A.3, Y32H12A.1, Y32H12A.6, Y32H12A.8, Y34B4A.10, Y34B4A.4, Y34D9A.3, Y34D9A.7, Y34D9A.8, Y34F4.3, Y37A1A.3, Y37A1B.7, Y37B11A.3, Y37D8A.26, Y37D8A.6, Y37D8A.8, Y37E11AL.1, Y37E11AL.12, Y37E11AL.2, Y37E11AL.3, Y37E11AL.9, Y37E11AM.3, Y37E11B.1,
Y37E11B.5, Y37E11B.6, Y37E11B.7, Y37E3.19, Y37F4.2, Y37F4.4, Y37F4.5, Y37F4.8, Y37H2A.12, Y37H2A.13, Y37H2A.18, Y37H2A.7, Y37H2C.1, Y37H9A.2, Y37H9A.5, Y38C1BA.4, Y38E10A.17, Y38E10A.2, Y38E10A.24, Y38E10A.3, Y38F1A.4, Y38F2AL.6, Y38F2AR.13, Y38F2AR.3, Y38H6A.5,
Y38H6C.15, Y38H6C.23, Y38H8A.1, Y38H8A.4, Y38H8A.7, Y39A1A.10, Y39A1A.18, Y39A1A.21, Y39A1A.22, Y39A1A.24, Y39A1A.27, Y39A1A.3, Y39A3A.2, Y39A3CL.3, Y39A3CL.4, Y39B6A.1, Y39B6A.10, Y39B6A.13, Y39B6A.25, Y39B6A.29, Y39B6A.32, Y39B6A.34, Y39B6A.37, Y39B6A.42, Y39B6A.43,
Y39B6A.7, Y39E4B.13, Y39E4B.6, Y39G10AL.1, Y39G10AR.9, Y39G8B.5, Y39G8B.9, Y39H10B.3, Y40A1A.1, Y40B10A.4, Y40B10A.9, Y40B10B.1, Y40B1A.2, Y40C5A.4, Y40C7B.4, Y40C7B.5, Y40H7A.10, Y40H7A.2, Y41C4A.11, Y41C4A.12, Y41C4A.18, Y41C4A.21, Y41C4A.7, Y41C4A.9, Y41D4A.7,
Y41D4B.17, Y41D4B.24, Y41D4B.6, Y41E3.461, Y41E3.6, Y41G9A.10, Y41G9A.5, Y42H9AR.2, Y42H9B.3, Y43B11AR.3, Y43C5A.3, Y43C5A.4, Y43C5B.2, Y43D4A.1, Y43E12A.2, Y43F8B.23, Y43F8B.28, Y43F8C.11, Y43F8C.18, Y43F8C.5, Y43F8C.6, Y43F8C.7, Y43H11AL.1, Y44A6D.1, Y44A6D.3,
Y44A6D.5, Y44A6D.6, Y44E3A.1, Y45F10A.7, Y45F10B.13, Y45F10B.9, Y45F10C.6, Y45F10D.14, Y45F10D.16, Y45F3A.1, Y45F3A.8, Y45G12C.10, Y45G5AL.1, Y45G5AM.4, Y45G5AM.5, Y45G5AM.6, Y45G5AM.7, Y46B2A.3, Y46D2A.1, Y46D2A.2, Y46D2A.3, Y46E12A.2, Y46E12A.5, Y46E12BR.1, Y46G5A.29,
Y46G5A.34, Y46G5A.39, Y46G5A.8, Y46H3A.5, Y46H3C.7, Y46H3D.1, Y46H3D.8, Y47D3A.1, Y47D3A.14, Y47D3A.20, Y47D3A.21, Y47D3A.32, Y47D7A.11, Y47D7A.13, Y47D7A.15, Y47D7A.2, Y47D7A.3, Y47D7A.7, Y47D9A.4, Y47D9A.5, Y47G6A.14, Y47G6A.15, Y47G6A.21, Y47G6A.22, Y47G6A.26,
Y47G6A.31, Y47G6A.33, Y47H10A.4, Y47H10A.5, Y47H9B.2, Y47H9C.15, Y47H9C.9, Y48A5A.3, Y48A6B.10, Y48A6B.8, Y48A6C.4, Y48A6C.6, Y48A6C.8, Y48C3A.1, Y48C3A.18, Y48C3A.20, Y48E1B.3, Y48E1C.1, Y48G10A.2, Y48G10A.6, Y48G1A.2, Y48G1BM.7, Y48G1C.12, Y48G1C.13, Y48G8AR.2,
Y48G9A.6, Y48G9A.7, Y48G9A.9, Y49A10A.2, Y49A3A.4, Y49E10.18, Y49E10.21, Y49E10.25, Y49F6A.5, Y49F6B.12, Y49F6B.14, Y49F6B.2, Y49F6B.6, Y49F6B.9, Y49F6C.6, Y49F6C.8, Y49G5A.1, Y4C6A.1, Y4C6A.3, Y4C6B.4, Y4C6B.7, Y50C1A.2, Y50D4A.1, Y50D4A.3, Y50D4A.4,
Y50D4C.2, Y50D4C.6, Y50D7A.1, Y50D7A.12, Y50E8A.2, Y50F7A.2, Y51A2B.4, Y51A2B.5, Y51A2B.6, Y51A2D.13, Y51A2D.18, Y51B9A.6, Y51B9A.7, Y51F10.7, Y51H4A.1, Y51H4A.2, Y51H4A.23, Y51H4A.5, Y51H4A.937, Y51H7BR.7, Y51H7C.1, Y51H7C.12, Y51H7C.13, Y51H7C.15, Y51H7C.8,
Y51H7C.9, Y52B11A.10, Y52B11A.20, Y52D5A.1, Y52E8A.1, Y52E8A.6, Y53C10A.15, Y53C10A.6, Y53C12A.10, Y53C12A.3, Y53F4A.2, Y53F4B.11, Y53F4B.39, Y53F4B.43, Y53F4B.5, Y53F4B.9, Y53G8AL.4, Y53G8AM.4, Y53G8AM.6, Y53G8AR.1, Y53G8AR.6, Y53G8AR.8, Y53G8B.2, Y53H1B.2, Y53H1B.4,
Y54E10A.10, Y54E10A.11, Y54E10A.17, Y54E10A.6, Y54E10BL.1, Y54E10BL.3, Y54E2A.10, Y54E2A.5, Y54E5A.8, Y54E5B.2, Y54F10AM.11, Y54F10AM.8, Y54F10AR.1, Y54F10AR.2, Y54F10BM.12, Y54F10BM.13, Y54F10BM.20, Y54G11A.1, Y54G11A.17, Y54G11A.9, Y54G2A.11, Y54G2A.12, Y54G2A.16, Y54G2A.19, Y54G2A.20,
Y54G2A.26, Y54G2A.27, Y54G2A.36, Y54G2A.41, Y54G2A.42, Y54G2A.44, Y54G2A.48, Y54G2A.49, Y54G2A.50, Y54G2A.72, Y54G2A.73, Y54G9A.5, Y54G9A.9, Y55B1AR.2, Y55B1AR.4, Y55B1BL.1, Y55B1BR.5, Y55B1BR.6, Y55F3AM.13, Y55F3AM.9, Y55F3BL.4, Y55F3BR.6, Y55F3BR.7, Y55F3C.4, Y56A3A.16,
Y56A3A.2, Y56A3A.22, Y56A3A.28, Y56A3A.33, Y56A3A.6, Y57A10A.1, Y57A10A.13, Y57A10A.2, Y57A10A.27, Y57A10A.29, Y57A10A.8, Y57A10B.6, Y57A10C.8, Y57E12AR.1, Y57G11C.1131, Y57G11C.1144, Y57G11C.14, Y57G11C.18, Y57G11C.23, Y57G11C.30, Y57G11C.36, Y57G11C.5, Y58A7A.1, Y58A7A.3, Y59A8B.24,
Y59A8B.25, Y59C2A.1, Y59C2A.2, Y59C2A.3, Y59E1B.1, Y59E9AL.5, Y59H11AM.4, Y5F2A.4, Y60A3A.23, Y60C6A.2, Y61A9LA.10, Y61A9LA.12, Y61B8A.6, Y62E10A.13, Y62E10A.20, Y62E10A.6, Y62H9A.10, Y62H9A.12, Y62H9A.13, Y64G10A.2, Y65A5A.1, Y65A5A.24, Y65B4A.2, Y65B4A.7, Y65B4BL.1,
Y65B4BL.4, Y65B4BL.6, Y65B4BL.7, Y66A7A.9, Y66D12A.1, Y66D12A.10, Y66D12A.16, Y66D12A.19, Y66D12A.21, Y66D12A.24, Y66D12A.3, Y66D12A.8, Y67A10A.7, Y67D8C.4, Y67D8C.6, Y67H2A.2, Y68A4B.3, Y69A2AL.2, Y69A2AR.22, Y69A2AR.24, Y69A2AR.28, Y69A2AR.32, Y69E1A.1, Y69E1A.3, Y69E1A.8,
Y69F12A.1, Y69H2.10, Y69H2.17, Y6B3B.3, Y6B3B.7, Y6E2A.4, Y6E2A.5, Y6G8.5, Y6G8.9, Y70C5A.2, Y70C5B.1, Y71A12B.10, Y71A12B.12, Y71A12B.8, Y71F9AL.10, Y71F9AL.7, Y71F9AL.9, Y71F9AR.2, Y71F9AR.4, Y71F9B.1, Y71F9B.13, Y71F9B.15, Y71F9B.2, Y71F9B.6, Y71F9B.9,
Y71G12A.4, Y71G12B.10, Y71G12B.13, Y71G12B.2, Y71G12B.23, Y71G12B.27, Y71G12B.3, Y71G12B.32, Y71G12B.5, Y71G12B.7, Y71H2AM.11, Y71H2AM.25, Y71H2AM.3, Y71H2AM.6, Y71H2B.11, Y73B3A.10, Y73B3A.11, Y73B3A.13, Y73B3A.16, Y73B3A.21, Y73B3A.4, Y73B3A.8, Y73B6A.1, Y73B6BL.12, Y73B6BL.14,
Y73B6BL.22, Y73B6BL.270, Y73B6BL.29, Y73B6BL.45, Y73C8B.3, Y73C8C.8, Y73E7A.1, Y73E7A.3, Y73E7A.5, Y73E7A.6, Y73F4A.2, Y73F4A.3, Y73F8A.10, Y73F8A.1159, Y73F8A.15, Y73F8A.23, Y73F8A.26, Y74C10AL.2, Y75B12B.13, Y75B12B.3, Y75B12B.8, Y75B7AR.1, Y75B8A.10, Y75B8A.18, Y75B8A.19,
Y75B8A.23, Y75B8A.32, Y75B8A.33, Y75B8A.6, Y75B8A.7, Y75B8A.8, Y75D11A.1, Y76A2B.4, Y76B12C.3, Y76G2A.2, Y77E11A.12, Y77E11A.16, Y77E11A.7, Y79H2A.3, Y79H2A.4, Y7A5A.5, Y7A5A.6, Y7A9A.1, Y80D4G.1, Y81B9A.2, Y81B9A.3, Y81G3A.1, Y81G3A.2, Y81G3A.4, Y82E9BR.14,
Y82E9BR.17, Y82E9BR.18, Y82E9BR.19, Y82E9BR.6, Y82E9BR.7, Y82E9BR.9, Y87G2A.16, Y87G2A.19, Y87G2A.2, Y8A9A.2, Y92H12A.2, Y92H12BL.4, Y92H12BL.5, Y92H12BR.2, Y92H12BR.3, Y92H12BR.7, Y94H6A.10, Y94H6A.2, Y94H6A.3, Y94H6A.5, Y97E10AR.2, Y97E10AR.3, Y97E10AR.4, Y97E10AR.6, Y9C9A.13,
Y9C9A.8, Y9D1A.1, Y9D1A.2, yap-1, yars-1, yju-2, ymel-1, zak-1, ZC101.1, ZC13.2, ZC132.8, ZC15.5, ZC155.4, ZC190.10, ZC190.7, ZC190.8, ZC190.9, ZC196.4, ZC204.12, ZC204.14, ZC21.6, ZC239.13, ZC239.20, ZC239.21, ZC239.3,
ZC247.1, ZC247.2, ZC262.4, ZC302.3, ZC317.1, ZC317.6, ZC317.7, ZC373.2, ZC374.2, ZC395.11, ZC404.1, ZC404.15, ZC412.10, ZC412.5, ZC412.9, ZC434.10, ZC434.3, ZC434.9, ZC443.3, ZC443.4, ZC449.1, ZC449.2, ZC449.4, ZC477.10, ZC477.7,
ZC487.1, ZC487.2, ZC506.1, ZC513.1, ZC581.10, ZC8.6, ZC84.7, zer-1, zgpa-1, zhit-1, zhp-2, zig-11, zig-12, zig-3, zig-4, zig-7, zig-9, zip-2, zip-4, zip-5, zip-6, zip-9, zipt-1, zipt-11, zipt-16,
zipt-2.3, zipt-2.4, zipt-7.1, zipt-9, ZK1010.5, ZK1010.6, ZK1010.8, ZK1025.3, ZK105.1, ZK1053.4, ZK1055.2, ZK1055.4, ZK1058.9, ZK1098.12, ZK1098.2, ZK1098.9, ZK112.3, ZK112.5, ZK1127.6, ZK1128.3, ZK1193.4, ZK1225.5, ZK1236.9, ZK1240.11, ZK1240.2,
ZK1240.3, ZK1240.6, ZK1248.17, ZK1248.4, ZK1248.5, ZK1290.15, ZK1307.2, ZK1307.3, ZK1307.4, ZK1307.7, ZK1307.9, ZK1320.11, ZK154.4, ZK154.5, ZK177.3, ZK177.9, ZK185.5, ZK218.5, ZK228.13, ZK262.19, ZK287.1, ZK287.4, ZK287.7, ZK287.9, ZK353.2,
ZK354.8, ZK354.9, ZK380.4, ZK380.5, ZK381.58, ZK402.1, ZK418.2, ZK470.6, ZK484.3, ZK484.6, ZK507.3, ZK512.1, ZK546.19, ZK593.3, ZK593.9, ZK6.8, ZK616.2, ZK616.3, ZK616.61, ZK616.8, ZK622.1, ZK622.4, ZK632.10, ZK632.14, ZK637.12,
ZK637.4, ZK652.8, ZK662.2, ZK666.14, ZK669.2, ZK669.5, ZK673.11, ZK673.2, ZK673.4, ZK673.6, ZK675.4, ZK686.2, ZK686.5, ZK688.4, ZK742.3, ZK783.5, ZK783.6, ZK792.7, ZK795.2, ZK795.3, ZK809.8, ZK809.9, ZK813.4, ZK822.1, ZK836.3,
ZK84.2, ZK856.14, ZK856.18, ZK856.5, ZK858.5, ZK858.6, ZK899.2, ZK899.5, ZK909.7, ZK930.2, ZK930.7, ZK945.6, ZK945.7, ZK973.11, ZK973.9, ZK994.6, zmp-2, zmp-3, znf-236, znf-622, znf-706, znf-782, ztf-1, ztf-15, ztf-16,
ztf-23, ztf-26, ztf-27, ztf-29, ztf-30, ztf-8, ztf-9, zyg-11, zyg-9, zyx-1
